# TBX6 (T-box transcription factor 6)

Organism: Homo sapiens
Source: ChEA3 tissue library, adipose
Content: genes co-expressed with the factor in samples of this tissue

Co-expressed genes (300):
DNM1P34, MFRP, RP11-989E6.11, AC069513.1, FGF22, GPR179, LL0XNC01-16G2.1, GOLGA6D, RP11-24M17.5, SPATA31B1P, PRRT1, U82695.5, CARMIL3, GFY, RP11-1023L17.2, FOXP3, LHFPL4, U82671.8, PRR36, CYP2F1, GRM4, KRTAP10-10, PNMA5, SLC22A8, CPNE6,
ALG3P1, IGFN1, RP11-404K5.2, DNM1P31, REXO1L6P, KLK4, C19orf84, MUC6, CT476828.21, CT476828.5, APOC2, KCNC1, POM121L3P, FOXI2, DNAJB8, HTR3C, KLK15, GOLGA6L2, SDR42E2, RP11-98J23.1, C3P1, OTOG, PNCK, RP11-823P9.3, PLK5,
DDX11L16, ASIC4, RTP5, CYP2A7P1, PGLYRP2, MUC4, ACTL11P, KLK3, RP11-216N14.5, NCAN, ZAN, ZDHHC22, KCNJ9, TMEM179, HTR1A, KRTAP10-11, CYP2A13, CGB7, ZIC3, EPHA8, C16orf96, TTC9B, ODAD3, PLA2G2F, PALM3,
CFAP99, EMX1, MUC2, DISP3, JPH4, USP17L11, NAT16, MUC12, GNG13, PAX2, TMEM91, KLHL35, FGD5P1, HTR6, SCRT2, CACNA1F, MUC3A, RP3-407E4.3, LLNLR-304A6.2, POM121L6P, KCNH4, RP11-483E23.2, KNCN, OPTC, SPACA6,
CHRNA4, PRR21, AC009299.4, KLK2, KCND1, RP11-794P6.2, RP11-147B8.4, GOLGA8G, SLC12A3, HRH3, AC105339.1, RP11-104H15.12, AMHR2, ABC13-47488600E17.1, GRM2, TULP1, SLC6A3, PRR30, LMX1B, MAGEA4, MPIG6B, ZFHX2, SPATA31E3P, RP11-798K23.3, RP11-1379J22.7,
VAX1, SPATA31A1, OTX1, HCN4, AQP6, CAPN13, MAGIX, HOXB1, WFIKKN1, LRTM2, MAPK4, IFNL3, MUC17, ST8SIA2, GGT3P, MAGEC3, RP1L1, TMPRSS6, SPMAP2, SLC6A7, ODAD1, SLC6A10P, SP7, COL2A1, PROM2,
IGFL1, LRFN2, HSPB9, FBN3, USP17L23, KRTAP10-9, SLC23A1, COX6B2, PAQR6, HAP1, ONECUT1, SYT3, FOXG1, CCER2, ATP6V0CP1, REXO1L1P, OPN1MW, CATSPERG, B3GALT5, KRT9, GOLGA6L1, DAO, PRSS27, DKKL1, DUOXA1,
ACTL9, C13orf42, OR10H5, CCDC33, TMEM235, IGDCC3, CALB1, KLK14, C10orf71, AC026369.1, ESPNP, DBF4B, IGLON5, CACNG8, SACK1C, FOXN1, GPR55, CABP2, GSX1, AC079355.1, AC023491.2, CACNA1B, RP11-432M8.5, ERVW-2, FOXB1,
SLC6A11, RP11-240B13.2, ITIH6, GPR78, MUC5AC, STRC, CT476828.20, MUC5B, KCNT1, DPYSL5, ADGRB1, RASGEF1A, MUCL3, CIMIP5, DUSP15, CAPN12, KRT42P, CCDC27, GOLGA6L17P, AC018865.5, PPP2R2C, SLC34A1, HMGB1P39, PRSS45P, CUX2,
CTC-281F24.5, TUBB4A, SCRT1, GABRP, PAX4, RP11-797H7.1, TNFRSF13B, GGT1, GOLGA6L22, GOLGA6L7, GPR148, ONECUT3, CELSR3, PROCA1, DMBX1, FIZ1, RCVRN, RP11-382D8.5, NUTM1, AC008132.13, GABRQ, FAM169BP, DLX4, CARMIL2, SCGB3A2,
AC114783.1, ABCD1P2, SDK2, STOML1, LRRC3, SLC47A2, ISLR2, IL13, ACTL6B, PADI1, GJB4, RSPH6A, KLK6, RSPO4, KRT3, SLC22A7, PRSS33, EPS8L3, AIFM3, RUFY4, PRR20C, SCN2B, RSPH10B2, HM190170.1, SIAH3,
SPATA31A7, BSND, DNAH2, ZNF843, KEL, INHBC, CRX, TLCD3B, FEV, EIF4E1B, GRID2IP, CICP11, SOHLH1, ZDHHC12, KCNA7, ACTL7B, OR7E129P, KIR3DL2, LCN12, TAS1R2, CROCC2, BEGAIN, OR2AT2P, NADSYN1, FAM221B
